Phenotype: Hyperlordotic gait
Species: Homo sapiens
Database: Human Phenotype Ontology gene annotations
Description: A gait abnormality characterized by excessive lumbar lordosis (swayback posture, i.e., an inward curvature of the lower spine) and gait pattern with forward tilt of the pelvis and increased lumbar curvature. Hyperlordotic gait is often as a compensatory mechanism for hip extensor weakness, proximal muscle weakness, or hip flexion contracture.
Identifier: HP:6001360
Synonyms: Gait with exaggerated lumbar lordosis
Parent terms: is a Gait disturbance

Genes with this phenotype in their diseases (1):
- DYSF (dysferlin): autosomal recessive limb-girdle muscular dystrophy type 2B (OMIM:253601)
